# lens development in camera-type eye

Organism: Mus musculus
Source: Gene Ontology annotations
Aspect: biological process
Evidence codes: IBA biological aspect of ancestor; IDA direct assay; IEA electronic annotation; IGI genetic interaction; IMP mutant phenotype; ISO sequence orthology; ISS sequence or structural similarity

The process whose specific outcome is the progression of the lens over time, from its formation to the mature structure. The lens is a transparent structure in the eye through which light is focused onto the retina. An example of this process is found in Mus musculus.

Genes annotated directly (42):
- Adamts9 (ADAM metallopeptidase with thrombospondin type 1 motif 9): acts upstream of or within, IMP PMID:27687499
- Birc7 (baculoviral IAP repeat-containing 7): acts upstream of or within, IMP PMID:26218911
- Cdon (cell adhesion associated, oncogene regulated): acts upstream of or within, IMP (results in development of lens) PMID:19754878
- Cryaa (crystallin, alpha A): acts upstream of or within, IMP PMID:11687536; IGI with Cryab PMID:16439475; IMP PMID:16439475; IMP PMID:9023351 | involved in, IBA; IEA
- Cryab (crystallin, alpha B): acts upstream of or within, IGI with Cryaa PMID:16439475
- Cryba2 (crystallin, beta A2): acts upstream of or within, IMP PMID:21212184 | involved in, IBA
- Cryga (crystallin, gamma A): acts upstream of or within, IMP PMID:6510713; IMP PMID:6877261; IMP PMID:7088001; IMP (results in development of lens) PMID:8034315 | involved in, IBA
- Crygb (crystallin, gamma B): acts upstream of or within, IMP PMID:12426373; IMP PMID:18172107; IMP PMID:8626090 | involved in, IBA
- Crygd (crystallin, gamma D): acts upstream of or within, IMP PMID:10704279; IMP PMID:17652744 | involved in, IBA
- Cryge (crystallin, gamma E): acts upstream of or within, IMP (results in development of lens) PMID:8034315 | involved in, IBA
- Crygs (crystallin, gamma S): acts upstream of or within, IMP PMID:6877261; IMP (results in development of lens) PMID:8034315 | involved in, IBA
- Ctns (cystinosis, nephropathic): acts upstream of or within, IMP (results in development of cornea) PMID:21897743
- Dlg1 (discs large MAGUK scaffold protein 1): acts upstream of or within, IMP (results in development of lens anterior epithelium) PMID:14645510; IMP (results in development of lens equatorial epithelium) PMID:14645510
- Fat1 (FAT atypical cadherin 1): involved in, IMP (part of camera-type eye development; results in development of lens of camera-type eye) PMID:26114487
- Foxe3 (forkhead box E3): involved in, IMP PMID:17064680; ISS; IEA; ISO
- Frs2 (fibroblast growth factor receptor substrate 2): acts upstream of or within, IMP (results in development of lens pit) PMID:23136392
- Gata3 (GATA binding protein 3): acts upstream of or within, IMP PMID:19623612
- Gja1 (gap junction protein, alpha 1): acts upstream of or within, IMP PMID:9620080
- Gja8 (gap junction protein, alpha 8): acts upstream of or within, IMP PMID:6877261
- Gje1 (gap junction protein, epsilon 1): acts upstream of or within, IMP (results in development of lens) PMID:18385072
- Lim2 (lens intrinsic membrane protein 2): acts upstream of or within, IMP PMID:6510713; IMP PMID:6877261; IMP PMID:7088001; IMP (results in development of lens) PMID:8812411
- Maf (MAF bZIP transcription factor): acts upstream of or within, IMP PMID:10383433; IMP (results in development of lens fiber) PMID:10603348; IMP PMID:12835653
- Med1 (mediator complex subunit 1): involved in, IMP PMID:11724781
- Mip (major intrinsic protein of lens fiber): acts upstream of or within, IMP (results in development of lens) PMID:7333462
- Ndp (Norrie disease (pseudoglioma) (human)): acts upstream of or within, IDA PMID:15716406; IMP PMID:15716406
- Nhs (NHS actin remodeling regulator): acts upstream of or within, IMP (results in development of lens) PMID:8282045
- Pax6 (paired box 6): acts upstream of or within, IMP PMID:6877261
- Pds5a (PDS5 cohesin associated factor A): acts upstream of or within, IMP PMID:19412548 | involved in, IEA
- Pds5b (PDS5 cohesin associated factor B): acts upstream of or within, IMP PMID:19412548 | involved in, IEA
- Pitx3 (paired-like homeodomain transcription factor 3): involved in, IMP PMID:19007884; IMP PMID:19334279
- Prox1 (prospero homeobox 1): involved in, IEA
- Pygo2 (pygopus 2): acts upstream of or within, IMP (results in development of lens) PMID:17425782
- Six3 (sine oculis-related homeobox 3): involved in, IDA PMID:11139622
- Six5 (sine oculis-related homeobox 5): acts upstream of or within, IMP (results in development of lens) PMID:10802667; IMP (results in development of lens) PMID:10802668
- Ski (ski proto-oncogene): involved in, IEA
- Skil (SKI-like proto-oncogene): involved in, IEA
- Slitrk6 (SLIT and NTRK-like family, member 6): acts upstream of or within, IMP PMID:23543054
- Tbc1d20 (TBC1 domain family, member 20): acts upstream of or within, IMP PMID:24239381
- Tbc1d32 (TBC1 domain family, member 32): acts upstream of or within, IMP PMID:20159594
- Tgfbr1 (transforming growth factor, beta receptor I): acts upstream of or within, IMP PMID:11641223
- Tgfbr2 (transforming growth factor, beta receptor II): acts upstream of or within, IMP PMID:11641223
- Unc45b (unc-45 myosin chaperone B): involved in, ISS

Genes annotated directly: involved in, IBA (9):
Cryba1 Cryba4 Crybb1 Crybb2 Crybb3 Crybg3 Crygc Crygf Crygn

Further genes annotated to more specific terms (37):
- Abi2 (abl interactor 2)
- Atf4 (activating transcription factor 4)
- Bcar3 (breast cancer anti-estrogen resistance 3)
- Bfsp1 (beaded filament structural protein 1, in lens-CP94)
- Bfsp2 (beaded filament structural protein 2, phakinin)
- Bmp4 (bone morphogenetic protein 4)
- Cited2 (Cbp/p300-interacting transactivator, with Glu/Asp-rich carboxy-terminal domain, 2)
- Ctnnb1 (catenin beta 1)
- Epha2 (Eph receptor A2)
- Fgfr2 (fibroblast growth factor receptor 2)
- Fgfr3 (fibroblast growth factor receptor 3)
- Fzr1 (fizzy and cell division cycle 20 related 1)
- Hipk1 (homeodomain interacting protein kinase 1)
- Hipk2 (homeodomain interacting protein kinase 2)
- Hsf4 (heat shock transcription factor 4)
- Kdm5b (lysine demethylase 5B)
- Lctl (lactase-like)
- Meis1 (Meis homeobox 1)
- Nectin1 (nectin cell adhesion molecule 1)
- Nectin3 (nectin cell adhesion molecule 3)
- Nf2 (neurofibromin 2)
- Ntrk3 (neurotrophic tyrosine kinase, receptor, type 3)
- Plaat1 (phospholipase A and acyltransferase 1)
- Plaat3 (phospholipase A and acyltransferase 3)
- Pou2f1 (POU domain, class 2, transcription factor 1)
- Prox2 (prospero homeobox 2)
- Shroom2 (shroom family member 2)
- Smad3 (SMAD family member 3)
- Smarca4 (SWI/SNF related, matrix associated, actin dependent regulator of chromatin, subfamily a, member 4)
- Sox1 (SRY (sex determining region Y)-box 1)
- Sox11 (SRY (sex determining region Y)-box 11)
- Sox2 (SRY (sex determining region Y)-box 2)
- Tdrd7 (tudor domain containing 7)
- Tfap2a (transcription factor AP-2, alpha)
- Tgfb1 (transforming growth factor, beta 1)
- Tmod1 (tropomodulin 1)
- Vim (vimentin)

Identifier: GO:0002088
Synonyms: lens development; lens development in camera-style eye
Parent terms: is a animal gross anatomical part developmental process; part of camera-type eye development
Child terms with annotated genes: lens morphogenesis in camera-type eye (29); lens fiber cell differentiation (31)
